microRNA set: histone H4-K16 acetylation
Species: Homo sapiens
Database: miEAA, miRPathDB GO Biological process mature

microRNAs (4):
- hsa-miR-1180-3p
- hsa-miR-21-5p
- hsa-miR-34a-5p
- hsa-miR-484
